Disease: xeroderma pigmentosum variant type
Species: Rattus norvegicus
Database: Rat Genome Database disease ontology annotations
Description: A xeroderma pigmentosum characterized by normal DNA excision repair, but defective postreplication repair that has material basis in mutations in the POLH gene on chromosome 6p21.1.
Identifier: DOID:0110847
Synonyms: Photosensitivity with defective DNA synthesis; Xeroderma pigmentosum with normal DNA repair rates; XPV
Parent terms: is a xeroderma pigmentosum
Evidence codes: ISO sequence orthology; ISS sequence or structural similarity

Genes annotated directly (1):
- Polh (DNA polymerase eta): ISO from CTD; ISO from OMIM; ISO from ClinVar PMID:10385124; 1 more
